# HS_10min_LPS vs ctrl_RAW264.7_macrophage (Mouse) [20222745]

Organism: Mus musculus (genes given as human orthologs)
Source: Harmonizome dataset SILAC Phosphoproteomics Signatures of Differentially Phosphorylated Proteins for Drugs
Set type: drug perturbation
Association: protein-drug associations by differential phosphorylation of protein following treatment of cells with drug
Measurement: protein phosphorylation by SILAC

Increased phosphorylation (95):
AAK1, ABCF1, ABL2, AFF1, AFF4, ALS2, ARFGEF1, ARHGAP10, ATXN2L, AZI2, BCKDHA, BMP2K, C2CD5, CAMK2D, CAMK2G, CCNT1, CCNT2, CDK16, CDK17, CDK18, CDK2, CDK9, CETN2, CILK1, CLK2,
COG3, CSF1R, DENND1A, ELL2, FER, FES, GAK, GBF1, GSK3A, GYS1, IKBKE, LARP1, LRRK2, MAP2K5, MAP3K1, MAP3K2, MAP3K20, MAP3K3, MAP4K1, MARK2, MELK, MID1IP1, MIEF1, MLLT1, MOV10,
NEK1, NEK9, NUDT5, NUF2, NUP188, NUP93, NUP98, PAK4, PHKB, PIK3C2A, PIP5K1B, PKN1, PRKACA, PRKACB, PRKAG2, PRKCD, PRKCH, PRKD2, PRKD3, PTK2B, RAB6A, RASSF2, RIPK2, RPLP2, RPS27,
RPS6KA1, RPS6KA4, RPS6KA5, RPTOR, SACK1G, SIK2, SNAPIN, SRP72, SSR3, TANK, TBK1, TEC, TNIP2, TNS3, TRAM1, TRRAP, TTK, ULK3, VPS50, XPO4

Decreased phosphorylation (14):
AP2M1 APOBEC1 CLDN11 FGR GEMIN4 GEMIN7 MARK3 MED13L NEK2 NUAK2 PARVB TMEM115 TMEM94 VPS51

Study: PMID:20222745
